# positive regulation of MDA-5 signaling pathway

Organism: Mus musculus
Source: Gene Ontology annotations
Aspect: biological process
Evidence codes: IMP mutant phenotype; ISO sequence orthology; ISS sequence or structural similarity

Any process that activates or increases the frequency, rate or extent of MDA-5 signaling pathway.

Genes annotated directly (4):
- Ddx60 (DExD/H box helicase 60): involved in, ISS; ISO
- Ankrd17 (ankyrin repeat domain 17): involved in, ISS; ISO
- Usp17le (ubiquitin specific peptidase 17-like E): involved in, ISS
- Dhx58 (DExH-box helicase 58): involved in, IMP PMID:20080593

Identifier: GO:1900245
Synonyms: positive regulation of IFIH1 signaling pathway; positive regulation of MDA-5 signalling pathway; positive regulation of melanoma differentiation-associated gene 5 signaling pathway; up regulation of IFIH1 signaling pathway; up regulation of MDA-5 signaling pathway; up regulation of melanoma differentiation-associated gene 5 signaling pathway
Parent terms: is a positive regulation of immune effector process; is a regulation of MDA-5 signaling pathway; is a positive regulation of pattern recognition receptor signaling pathway; is a positive regulation of intracellular signal transduction
Regulates: positively regulates MDA-5 signaling pathway
